Organism: Saccharomyces cerevisiae S288C
Source: Gene Ontology annotations
Aspect: biological process
Evidence codes: IMP mutant phenotype

Genes annotated directly (1):
- FMP46 (putative redox protein): involved in, IMP PMID:21912684

Further genes annotated to more specific terms (17):
AKL1, CLA4, CUP9, CYC8, ISW1, NPR1, PRK1, SAP155, SCS2, SEC6, SFK1, SKM1, SPC2, STE20, STE24, TUP1, YPK1

GO term: negative regulation of transport
Any process that stops, prevents, or reduces the frequency, rate or extent of the directed movement of substances (such as macromolecules, small molecules, ions) into, out of or within a cell, or between cells, by means of some agent such as a transporter or pore.
Identifier: GO:0051051
Synonyms: down regulation of transport; down-regulation of transport; downregulation of transport
Parent terms: is a negative regulation of biological process; is a regulation of transport
Regulates: negatively regulates transport
Child terms with annotated genes: negative regulation of vesicle fusion (1); negative regulation of nucleobase-containing compound transport (1); negative regulation of lipid transport (5); negative regulation of intracellular transport (4); negative regulation of transmembrane transport (3); negative regulation of monoatomic ion transport (1); negative regulation of endocytosis (3); negative regulation of protein transport (3); negative regulation of oligopeptide transport (3)
